Disease: multiple sclerosis
Species: Xenopus tropicalis
Database: Alliance of Genome Resources disease annotations
Description: A demyelinating disease that involves damage to the fatty myelin sheaths around the axons of the brain and spinal cord resulting in demyelination and scarring.
Identifier: DOID:2377
Synonyms: acute fulminating multiple sclerosis; disseminated sclerosis; generalized multiple sclerosis; insular sclerosis; MS; MS (Multiple Sclerosis)
Parent terms: is a Demyelinating Autoimmune Diseases, CNS
Child terms with annotated genes: primary progressive multiple sclerosis (10); relapsing-remitting multiple sclerosis (22)
Evidence codes: IEA electronic annotation

Associated genes (124):
- mhc2-daa (major histocompatibility complex, class II, DA alpha): implicated via orthology, IEA based on HLA-DRA (Hsa); IEA based on HLA-DQA1 (Hsa)
- rhoc (ras homolog family member C): marker via orthology, IEA based on RHOA (Hsa)
- bcl2l2 (BCL2-like 2): marker via orthology, IEA based on BCL2L2 (Hsa)
- LOC100496876 (selection and upkeep of intraepithelial T-cells protein 2): implicated via orthology, IEA based on MOG (Hsa)
- LOC100490385 (glutathione S-transferase P 1): implicated via orthology, IEA based on GSTP1 (Hsa)
- ctla4 (cytotoxic T-lymphocyte associated protein 4): implicated via orthology, IEA based on CTLA4 (Hsa)
- hsp90ab1 (heat shock protein 90kDa alpha family class B member 1): implicated via orthology, IEA based on HSP90AB1 (Hsa)
- LOC116406856 (myelin-oligodendrocyte glycoprotein-like): implicated via orthology, IEA based on MOG (Hsa)
- svep1l (sushi, von Willebrand factor type A, EGF and pentraxin domain containing 1 like): marker via orthology, IEA based on CFH (Hsa)
- mag (myelin associated glycoprotein): marker via orthology, IEA based on MAG (Hsa)
- shh (sonic hedgehog): marker via orthology, IEA based on SHH (Hsa)
- LOC100489487 (perforin-1): marker via orthology, IEA based on PRF1 (Hsa) | implicated via orthology, IEA based on PRF1 (Hsa), Prf1 (Mmu)
- LOC105948365 (uncharacterized LOC105948365): implicated via orthology, IEA based on IL4R (Hsa)
- fcgr1 (Fc receptor, IgG, high affinity I): implicated via orthology, IEA based on FCGR2A (Hsa)
- igf2 (insulin like growth factor 2): marker via orthology, IEA based on IGF2 (Hsa)
- acan (aggrecan): marker via orthology, IEA based on ACAN (Hsa)
- LOC100493300 (perforin-1): implicated via orthology, IEA based on PRF1 (Hsa), Prf1 (Mmu) | marker via orthology, IEA based on PRF1 (Hsa)
- a2mb (alpha-2-macroglobulin B): implicated via orthology, IEA based on A2M (Hsa)
- LOC100493140 (perforin-1): marker via orthology, IEA based on PRF1 (Hsa) | implicated via orthology, IEA based on PRF1 (Hsa), Prf1 (Mmu)
- ptpn22 (protein tyrosine phosphatase non-receptor type 22): implicated via orthology, IEA based on PTPN22 (Hsa)
- mphosph9 (M-phase phosphoprotein 9): implicated via orthology, IEA based on MPHOSPH9 (Hsa)
- apoa1 (apolipoprotein A-I): marker via orthology, IEA based on APOA1 (Hsa)
- gstm1 (glutathione S-transferase mu 1): implicated via orthology, IEA based on GSTM1 (Hsa), GSTM3 (Hsa); IEA based on GSTM1 (Hsa)
- pla2g7 (phospholipase A2 group VII): marker via orthology, IEA based on PLA2G7 (Hsa)
- slc11a1 (solute carrier family 11 member 1): implicated via orthology, IEA based on SLC11A1 (Hsa)
- LOC108644855 (butyrophilin-like protein 2): implicated via orthology, IEA based on MOG (Hsa)
- LOC100491214 (matrix metalloproteinase-18): implicated via orthology, IEA based on MMP12 (Hsa)
- gli1 (GLI family zinc finger 1): marker via orthology, IEA based on GLI1 (Hsa)
- polg (polymerase (DNA) gamma, catalytic subunit): implicated via orthology, IEA based on POLG (Hsa)
- LOC101732506 (perforin-1): marker via orthology, IEA based on PRF1 (Hsa) | implicated via orthology, IEA based on PRF1 (Hsa), Prf1 (Mmu)
- LOC100494460 (Fc receptor-like protein 2): implicated via orthology, IEA based on FCGR2A (Hsa)
- LOC116408033 (interferon omega-1-like): implicated via orthology, IEA based on IFNB1 (Hsa)
- nefl (neurofilament light chain): marker via orthology, IEA based on NEFL (Hsa)
- ccl5 (chemokine (C-C motif) ligand 5): marker via orthology, IEA based on CCL5 (Hsa)
- padi2 (peptidyl arginine deiminase 2): implicated via orthology, IEA based on Padi2 (Rno)
- kif5a (kinesin family member 5A): implicated via orthology, IEA based on KIF5A (Hsa)
- rgma (repulsive guidance molecule BMP co-receptor a): implicated via orthology, IEA based on RGMA (Hsa)
- LOC105946938 (interleukin-1 beta-like): implicated via orthology, IEA based on IL1B (Hsa)
- LOC116406716 (transporter 2, ATP binding cassette subfamily B member): implicated via orthology, IEA based on TAP2 (Hsa)
- LOC100491547 (matrix metalloproteinase-18): implicated via orthology, IEA based on MMP12 (Hsa)
- ache (acetylcholinesterase (Cartwright blood group)): marker via orthology, IEA based on ACHE (Hsa)
- bdnf (brain-derived neurotrophic factor): marker via orthology, IEA based on BDNF (Hsa)
- prf1 (perforin 1): marker via orthology, IEA based on PRF1 (Hsa) | implicated via orthology, IEA based on PRF1 (Hsa), Prf1 (Mmu)
- tap2 (transporter 2, ATP-binding cassette, sub-family B (MDR/TAP)): implicated via orthology, IEA based on TAP2 (Hsa)
- edn1 (endothelin 1): marker via orthology, IEA based on EDN1 (Hsa)
- LOC116406860 (Fc receptor-like protein 3): marker via orthology, IEA based on FCGR3A (Hsa) | implicated via orthology, IEA based on FCGR2A (Hsa)
- mhc2-dab (major histocompatibility complex, class II, DA beta): implicated via orthology, IEA based on HLA-DPB1 (Hsa), HLA-DQB1 (Hsa), HLA-DRB1 (Hsa), HLA-DRB3 (Hs; IEA based on HLA-DPB1 (Hsa); IEA based on HLA-DRB1 (Hsa)
- jag1 (jagged 1): implicated via orthology, IEA based on JAG1 (Hsa) | marker via orthology, IEA based on JAG1 (Hsa)
- irf5 (interferon regulatory factor 5): implicated via orthology, IEA based on IRF5 (Hsa)
- btnl8 (butyrophilin like 8): implicated via orthology, IEA based on MOG (Hsa)
- cntf (ciliary neurotrophic factor): implicated via orthology, IEA based on CNTF (Hsa)
- vdr (vitamin D receptor): implicated via orthology, IEA based on VDR (Hsa)
- sox2 (SRY-box 2): marker via orthology, IEA based on SOX2 (Hsa)
- ccl4 (C-C motif chemokine ligand 4): implicated via orthology, IEA based on CCL13 (Hsa)
- gstt1 (glutathione S-transferase theta 1): implicated via orthology, IEA based on GSTT1 (Hsa)
- ccr2 (chemokine (C-C motif) receptor 2): marker via orthology, IEA based on CCR3 (Hsa), CCR5 (Hsa) | implicated via orthology, IEA based on CCR5 (Hsa)
- ciita (class II, major histocompatibility complex, transactivator): implicated via orthology, IEA based on CIITA (Hsa)
- fcrla (high affinity immunoglobulin gamma Fc receptor I): implicated via orthology, IEA based on FCGR2A (Hsa)
- notch4 (notch 4): implicated via orthology, IEA based on NOTCH4 (Hsa)
- cxcl8a.2 (C-X-C motif chemokine ligand 8a gene 2): marker via orthology, IEA based on CXCL8 (Hsa)
- cxcl8b.2 (C-X-C motif chemokine ligand 8b gene 2): marker via orthology, IEA based on CXCL8 (Hsa)
- il1b (interleukin 1 beta): implicated via orthology, IEA based on IL1B (Hsa)
- agt (angiotensinogen): marker via orthology, IEA based on AGT (Hsa)
- ptprc (protein tyrosine phosphatase, receptor type C): implicated via orthology, IEA based on PTPRC (Hsa)
- pnmt (phenylethanolamine N-methyltransferase): implicated via orthology, IEA based on PNMT (Hsa)
- a2m (alpha-2-macroglobulin): implicated via orthology, IEA based on A2M (Hsa)
- mmp9.2 (matrix metallopeptidase 9 gene 2): implicated via orthology, IEA based on MMP9 (Hsa) | marker via orthology, IEA based on MMP9 (Hsa)
- tnf (tumor necrosis factor): implicated via orthology, IEA based on TNF (Hsa), Tnf (Mmu) | marker via orthology, IEA based on TNF (Hsa)
- lrch1 (leucine-rich repeats and calponin homology (CH) domain containing 1): implicated via orthology, IEA based on Lrch1 (Mmu)
- col1a1 (collagen, type I, alpha 1): marker via orthology, IEA based on COL1A1 (Hsa)
- nefh (neurofilament heavy chain): marker via orthology, IEA based on NEFH (Hsa)
- adipoq (adiponectin, C1Q and collagen domain containing): marker via orthology, IEA based on ADIPOQ (Hsa)
- cxcl8a (C-X-C motif chemokine ligand 8a gene 1): marker via orthology, IEA based on CXCL8 (Hsa)
- phactr2 (phosphatase and actin regulator 2): implicated via orthology, IEA based on PHACTR2 (Hsa)
- gabra3 (gamma-aminobutyric acid (GABA) A receptor, alpha 3): implicated via orthology, IEA based on GABRA3 (Hsa)
- XB5960289 (provisional ortholog of Fc receptor like 4): implicated via orthology, IEA based on FCGR2A (Hsa)
- fcrlb (Fc receptor like B): implicated via orthology, IEA based on FCGR2A (Hsa)
- aqp4 (aquaporin 4): implicated via orthology, IEA based on AQP4 (Hsa)
- gc (group-specific component (vitamin D binding protein)): implicated via orthology, IEA based on GC (Hsa)
- ngfr (nerve growth factor receptor): marker via orthology, IEA based on NGFR (Hsa)
- nectin2 (nectin cell adhesion molecule 2): implicated via orthology, IEA based on NECTIN2 (Hsa)
- mbp (myelin basic protein): implicated via orthology, IEA based on MBP (Hsa)
- ndufs2 (NADH:ubiquinone oxidoreductase core subunit S2): implicated via orthology, IEA based on NDUFS2 (Hsa)
- LOC100487834 (aquaporin-4): implicated via orthology, IEA based on AQP4 (Hsa)
- LOC100497496 (coagulation factor XIII B chain): marker via orthology, IEA based on CFH (Hsa)
- h6pd (hexose-6-phosphate dehydrogenase (glucose 1-dehydrogenase)): implicated via orthology, IEA based on H6PD (Hsa)
- XB5857568 (provisional ortholog of apolipoprotein A1): marker via orthology, IEA based on APOA1 (Hsa)
- ctsb (cathepsin B): marker via orthology, IEA based on CTSB (Hsa)
- prf1.2 (perforin 1 gene 2): implicated via orthology, IEA based on PRF1 (Hsa), Prf1 (Mmu) | marker via orthology, IEA based on PRF1 (Hsa)
- LOC116406483 (butyrophilin subfamily 3 member A2-like): implicated via orthology, IEA based on MOG (Hsa)
- plp1 (proteolipid protein 1): implicated via orthology, IEA based on PLP1 (Hsa)
- b4galt5 (UDP-Gal:betaGlcNAc beta 1,4- galactosyltransferase, polypeptide 5): marker via orthology, IEA based on B4GALT5 (Hsa)
- kif1b (kinesin family member 1B): implicated via orthology, IEA based on KIF1B (Hsa)
- cav1 (caveolin 1): implicated via orthology, IEA based on CAV1 (Hsa)
- ifng (interferon gamma): implicated via orthology, IEA based on IFNG (Hsa)
- cd86 (T-lymphocyte activation antigen CD86): implicated via orthology, IEA based on CD86 (Hsa)
- LOC100496169 (selection and upkeep of intraepithelial T-cells protein 6): implicated via orthology, IEA based on MOG (Hsa)
- LOC100494132 (Fc receptor-like protein 6): implicated via orthology, IEA based on FCGR2A (Hsa)
- tnfrsf1a (TNF receptor superfamily member 1A): implicated via orthology, IEA based on TNFRSF1A (Hsa)
- hspa8 (heat shock protein family A (Hsp70) member 8): marker via orthology, IEA based on HSPA8 (Hsa)
- cnp (2',3'-cyclic nucleotide 3' phosphodiesterase): implicated via orthology, IEA based on CNP (Hsa)
- cfh (complement factor H): marker via orthology, IEA based on CFH (Hsa)
- cmpk2 (cytidine monophosphate (UMP-CMP) kinase 2, mitochondrial): marker via orthology, IEA based on CMPK2 (Hsa)
- LOC101730710 (glutathione S-transferase P 1): implicated via orthology, IEA based on GSTP1 (Hsa)
- LOC100498318 (cystatin-like): marker via orthology, IEA based on CST3 (Hsa)
- LOC116406858 (high affinity immunoglobulin gamma Fc receptor I-like): marker via orthology, IEA based on FCGR3A (Hsa) | implicated via orthology, IEA based on FCGR2A (Hsa)
- fas (Fas cell surface death receptor): marker via orthology, IEA based on FAS (Hsa) | implicated via orthology, IEA based on FAS (Hsa)
- il4r (interleukin 4 receptor): implicated via orthology, IEA based on IL4R (Hsa)
- hdac1 (histone deacetylase 1): marker via orthology, IEA based on HDAC1 (Hsa)
- il6 (interleukin 6): implicated via orthology, IEA based on IL6 (Hsa)
- cxcl2 (C-X-C motif chemokine ligand 2): marker via orthology, IEA based on CXCL8 (Hsa)
- cd40 (CD40 molecule, TNF receptor superfamily member 5): implicated via orthology, IEA based on CD40 (Hsa)
- rhoa.2 (ras homolog gene family, member A, gene 2): marker via orthology, IEA based on RHOA (Hsa)
- cst8 (cystatin-C): marker via orthology, IEA based on CST3 (Hsa)
- faslg (Fas ligand): implicated via orthology, IEA based on FASLG (Hsa)
- XB990108 (cystatin-like): marker via orthology, IEA based on CST3 (Hsa)
- il21r (interleukin 21 receptor): implicated via orthology, IEA based on IL21R (Hsa)
- clec16a (C-type lectin domain family 16 member A): implicated via orthology, IEA based on CLEC16A (Hsa)
- LOC116406665 (selection and upkeep of intraepithelial T-cells protein 2-like): implicated via orthology, IEA based on MOG (Hsa)
- grn (granulin): marker via orthology, IEA based on GRN (Hsa)
- b4galt6 (UDP-Gal:betaGlcNAc beta 1,4- galactosyltransferase, polypeptide 6): marker via orthology, IEA based on B4GALT6 (Hsa)
- LOC105946710 (C-C motif chemokine 4 homolog): implicated via orthology, IEA based on CCL13 (Hsa)
- sh2d2a (SH2 domain containing 2A): implicated via orthology, IEA based on SH2D2A (Hsa)
- XB22061511 (uncharacterized XB22061511): marker via orthology, IEA based on TNFSF9 (Hsa)

Further genes annotated to more specific terms (18):
- LOC100488536 (hepatitis A virus cellular receptor 1 homolog)
- ctss (cathepsin S)
- cd36l (CD36 molecule (thrombospondin receptor)-like)
- apoa4 (apolipoprotein A4)
- mmp19 (matrix metallopeptidase 19)
- LOC100494223 (protein S100-B)
- cd36 (CD36 molecule (CD36 blood group))
- timd4 (T cell immunoglobulin and mucin domain containing 4)
- LOC101732468 (hepatitis A virus cellular receptor 1 homolog)
- nog (noggin)
- serpine1 (serpin peptidase inhibitor, clade E (nexin, plasminogen activator inhibitor type 1), member 1)
- cd80 (CD80 molecule)
- XB5763442 (provisional ortholog of chitinase acidic)
- timp1 (TIMP metallopeptidase inhibitor 1)
- LOC100494295 (cholinesterase)
- klc1 (kinesin light chain 1)
- adamts14 (ADAM metallopeptidase with thrombospondin type 1 motif 14)
- bche (butyrylcholinesterase)
